Cell type: Somatostatin interneuron, Embryonic brain
Species: Homo sapiens
Database: CellMarker 2.0
Papers: Interneuron origin and molecular diversity in the human fetal brain. Nature neuroscience 2021 (PMID 34737447)
Tissue: Embryonic brain
Condition: normal

Marker genes (3):
- PDE1A (phosphodiesterase 1A): experiment (PMID 34737447)
- RALYL (RALY RNA binding protein like): experiment (PMID 34737447)
- SST (somatostatin): experiment (PMID 34737447)
